Disease: Hypochondrogenesis
Species: Homo sapiens
Database: Orphanet rare diseases and associated genes
Identifier: ORPHA:93297
Parent terms: is a Achondrogenesis; is a Type 2 collagen-related bone disorder

Associated genes (1):
- COL2A1 (collagen type II alpha 1 chain): disease-causing germline mutation(s), PMID:10797431
